SREBF1 (sterol regulatory element binding transcription factor 1)
Homo sapiens, UniBind robust binding sites

Method: ChIP-seq peaks with a well-placed motif match, within 1000 bases of a transcription start site; from most of the collection's experiments

Genes with a site, most supported first (949):
ZBTB40, MRPS15, RRAGC, RRAGC-DT, PCSK9, EMBP1, AL592494.2, WDR37, IDI1, KLF6, ENSG00000288755, RSU1, LOC105376435, ARFIP2, TIMM10B, ENSG00000283977, AC013762.1, HSD17B12, UVRAG, ENSG00000255507, SC5D, PIP4P1, PNP, HIF1A, ENSG00000258777,
ACOT1, HCFC1R1, THOC6, MAP1LC3B, DVL2, AC129492.2, GAST, VMP1, PTRH2, WBP2, FASN, NPC1, CSNK1G2, LDLR, KIF3C, RETSAT, ELMOD3, ENSG00000288734, NANP, ZNF337-AS1, PLA2G6, SREBF2, BHLHE40, LZTFL1, AC099782.2,
HYAL3, NAA80, GSK3B, GSK3B-DT, CAMK2D, RIMOC1, ACAT2, SOD2-OT1, SOD2, UBQLN1, UBQLN1-AS1, GTPBP6, NSDHL, CETN2, C1orf159, CFAP74, ENSG00000227589, C1orf174, LINC01134, PER3, LINC02606, SLC25A33, UBE4B, AGTRAP, CLCN6,
MTHFR, ENSG00000235084, ENSG00000237301, ENSG00000186301, CROCCP2, HNRNPR, RHCE, MACO1, UBXN11, NUDC, FAM76A, AL020997.5, DNAJC8, AL354919.2, EIF3I, TMEM234, ENSG00000204060, P3H1, C1orf50, ENSG00000283580, CFAP144, TMEM53, ARMH1, SYDE2, RPL5,
CNN3, ENSG00000235501, SLC71A1, ENSG00000288826, SORT1, LRIF1, AL360270.3, ATP1A1-AS1, RNVU1-2A, ENSA, LOC112268239, TDRKH, TDRKH-AS1, SHC1, CKS1B, MIR4258, THBS3-AS1, MIR92B, SCAMP3, FDPS, SLC25A44, APOA2, HSD17B7, MPC2, DCAF6,
BLZF1, NME7, SLC19A2, Z99572.1, TOR3A, GLUL, TIMM17A, PFKFB2, YOD1, CD46, FLVCR1, FLVCR1-DT, LBR, TRIM11, AL139288.1, TSNAX, TSNAX-DT, TSNAX-DISC1, ENSG00000287856, ZNF669, ENSG00000286747, ZNF672, LARP4B, RPP38, RPP38-DT,
DNAJC1, ARHGAP21, HSD17B7P2, MARCHF8, NCOA4, ANXA7, USP54, AC073389.1, PRXL2A, CCSER2, MORN4, PI4K2A, OLMALINC, ENSG00000289301, SFR1, CFAP43, CFAP58, CFAP58-DT, RAB11FIP2, CASC2, CACUL1, TACC2, SCART1, KCNQ1OT1, SLC67A1,
FHIP1B, CNGA4, ZNF214, NLRP14, TMEM41B, RNF141, IRAG1-AS1, PIK3C2A, ANO3, ENSG00000254819, CCDC34, DEPDC7, PEX16, ARFGAP2, VPS37C, FADS2, FADS1, LBHD1, UQCC3, OTUB1, EHD1, ENSG00000290057, ENSG00000279243, AP000769.6, YIF1A,
BBS1, PC, ANKRD13D, DHCR7, DHCR7-DT, NUMA1, LRRC51, LRTOMT, LAMTOR1, RAB6A, AP002770.1, UCP2, AP003717.4, TMEM135, CEP57, DYNC2H1, DLAT, BUD13, BUD13-DT, SIK3, AP000936.1, MIR3649, ADIPOR2, TULP3, CHD4,
ENSG00000285238, LRRC23, LPCAT3, ART4, MGST1, ETNK1, ETNK1-DT, COL2A1, MAP3K12, BAZ2A, CDK4, LEMD3, LOC124902953, NAP1L1, BTG1, ENSG00000245904, CFAP54, SLC25A3, HSP90B1, TTC41P, MIR3652, ALDH1L2, WASHC4, MVK, MMAB,
IFT81, SH2B3, ATXN2, ATXN2-AS, ERP29, TMEM116, SPRING1, RNFT2, RFC5, PEBP1, MLEC, ENSG00000286586, SPATA13, ENSG00000273167, CPAP, BRCA2, ZAR1L, PROSER1, NHLRC3, ESD, SUCLA2, SUCLA2-AS1, ENSG00000260992, BIVM, POGLUT2,
BIVM-ERCC5, ING1, AL356740.3, LAMP1, OSGEP, APEX1, DAD1, ABHD4, AC243965.2, HOMEZ, PABPN1, DCAF11, NRL, SPTSSA, PSMA6, RALGAPA1, BRMS1L, AL162311.3, RPL36AL, MGAT2, TXNDC16, GPR137C, JKAMP, L3HYPDH, LRRC9,
AL133299.1, WDR89, LOC105370532, SIPA1L1, PGF, AF111167.1, ENSG00000289340, CIPC, ENSG00000259164, POMT2, GSTZ1, LGMN, SERPINA1, VRK1, MOK, MIR4309, ZFYVE21, XRCC3, DPH6, DPH6-DT, FSIP1, LOC105370941, TP53BP1, MAP1A, SLC28A2-AS1,
AC051619.11, BLOC1S6, ENSG00000260170, AC090527.3, MAPK6, MAPK6-DT, DNAAF4, DNAAF4-CCPG1, TEX9, SPG21, AAGAB, IQCH, GLCE, KIF23, KIF23-AS1, MIR629, CLK3, AC100835.1, SNX33, IMP3, ENSG00000259699, TICRR, WDR93, PEX11A, ZNF710-AS1,
U7, SEMA4B, RAB40C, WDR90, ENSG00000228201, GFER, TRAF7, SNORD60, SNHG19, ENSG00000281010, PGP, E4F1, ZC3H7A, AC010654.1, GGA2, PALB2, DCTN5, TNRC6A, NUPR1, MAZ, AC009133.4, ALDOA, AC093512.1, FBRS, ORAI3,
STX4, ARL2BP, CFAP20, ENSG00000260927, CFAP263, SLC38A7, PDP2, ZDHHC1, ATP6V0D1, ATP6V0D1-DT, TSNAXIP1, RANBP10, CYB5B, NQO1, NQO1-DT, WWP2, ZNRF1, ENSG00000291051, DYNLRB2, ENSG00000259867, C16orf46, ENSG00000245059, GCSH, ENSG00000260643, ENSG00000284512,
KIAA0513, ENSG00000289551, ZCCHC14, ZCCHC14-DT, MVD, SNAI3-AS1, CHMP1A, SPATA33, TUBB3, AC092143.2, DRC4, LIAT1, LOC105371430, VPS53, CTNS, SHPK, ENSG00000262304, TEKT1, DLG4, ZNF286A, ENSG00000255104, SNHG29, ENSG00000277108, PLD6, B9D1,
AC124066.1, TMEM97, TLCD1, MYO18A, ACACA, SYNRG, AC243585.2, NR1D1, RPL27, DUSP3, HEXIM1, AC142472.1, CDC27, KPNB1, KPNB1-DT, SCRN2, SNX11, FAM117A, KAT7, AC005920.1, AC005920.3, HLF, MTMR4, ENSG00000289147, YPEL2,
CLTC, AC091271.1, USP32, AMZ2, AC005332.1, PRKAR1A, SOX9, SOX9-AS1, RECQL5, SAP30BP, AANAT, UBE2O, MFSD11, SRSF2, CBX8, CCDC40, TBC1D16, CEP131, PCYT2, CCDC57, FOXK2, RAB40B, ENSG00000289945, AFG3L2, RNMT,
MIMS1, RMC1, SMAD2, LIPG, CFAP53, CNDP2, SGTA, ZNF556, FZR1, HDGFL2, AC011498.1, RPL36, HSD11B1L, MICOS13, AC010336.2, AC022146.2, FBXL12, LOC124900430, RPL10P15, CDKN2D, ILF3, ILF3-DT, ANGPTL8, SWSAP1, PRKCSH,
ODAD3, GET3, IER2, RFX1, AC022098.4, PALM3, TECR, DNAJB1, MIR639, AKAP8L, CYP4F2, MPV17L2, JUND, MIR3188, KLHL26, GATAD2A, ZNF91, ZNF507, AC008738.1, ENSG00000289378, AC008738.2, SYNE4, ECH1, PSMC4, SERTAD3,
RAB4B, ENSG00000171570, DEDD2, ZNF526, TRAPPC6A, BLOC1S3, ERCC2, ENSG00000279407, DMWD, ARHGAP35, BAX, TBC1D17, AKT1S1, CTU1, MYADM, MBOAT7, TSEN34, RPS9, AC245052.1, ENSG00000224579, SYT5, KMT5C, AC020922.4, PEG3, MIMT1,
ZIM2, ZNF497, ENSG00000252211, ENSG00000268230, ENSG00000269054, ZNF324, ZNF446, AC012313.7, RPL23AP79, YWHAQ, KLF11, ENSG00000230952, PUM2, SELENOI, ADGRF3, MPV17, GALM, ZFP36L2, LINC01126, DYNC2LI1, PPM1B, ENSG00000273106, ENSG00000285542, PREPL, CAMKMT,
FAM161A, ENSG00000289247, PPP3R1, AC017083.1, DGUOK, WDR54, ENSG00000159239, C2orf81, PCGF1, RNF181, ENSG00000288858, IMMT, AC009309.1, LMAN2L, TXNDC9, EIF5B, SEPTIN10, SOWAHC, SLC20A1, ENSG00000237753, EPB41L5, RALB, ORC4, MBD5, TANK,
ENSG00000224467, PDK1, ENSG00000225205, IFT70A, NCKAP1, ALS2, ABI2, METTL21A, CCNYL1, FZD5, SPAG16, ENSG00000196096, PNKD, CHPF, TMEM198, STK11IP, ARMC9, NUCLEOLIN, RAB17, RAB17-DT, SCLY, PPP1R7, PASK, LINC03100, ENSG00000291147,
ADISSP, PANK2, ENSG00000229539, PCNA, GPCPD1, TMX4, ENSG00000229766, TASP1, ESF1, NDUFAF5, DSTN, FOXA2, GZF1, ID1, ENSG00000289875, BCL2L1, TTLL9, CBFA2T2, EIF2S2, ACSS2, RBM39, ENSG00000289872, SCAND1, ACTR5, PLCG1,
PLCG1-AS1, HNF4A, R3HDML-AS1, PKIG, STK4, STK4-DT, SYS1, SYS1-DBNDD2, DNTTIP1, WFDC3, ZSWIM1, SPATA2, PTPN1, PARD6B, DPM1, MOCS3, RTF2, PCK1, GNAS, RPS21, RPS21-DT, NKAIN4, ARFGAP1, GMEB2, CXADR,
ITSN1, CRYZL1, DYRK1A, AP001437.1, AP001437.2, RSPH1, RSPH1-DT, PKNOX1, ENSG00000289857, LSS, MCM3AP-AS1, SLC25A1, LRRC74B, ENSG00000206145, ENSG00000290799, RSPH14, GUSBP11, ENSG00000290440, SNRPD3, GUCD1, GGT1, HSCB, CHEK2, SF3A1, CCDC157,
PES1, DUSP18, ATF4, L3MBTL2, NEK10, AC099535.2, MLH1, EPM2AIP1, GORASP1, TTC21A, SS18L2, SEC22C, ENSG00000289558, SLC26A6, NDUFAF3, DALRD3, MIR191, IP6K1, RBM6, HYAL1, GLYCTK, NISCH, TKT, TMF1, IFT57,
GOLGB1, ENSG00000288868, CHCHD6, RPN1, EFCAB12, MBD4, IFT122, NUDT16, NUDT16-DT, TF, PLCH1, AC104472.1, TIPARP, LINC00886, LINC00881, ENSG00000289409, ZBBX, ACAP2, PCGF3-AS1, UVSSA, ZFYVE28, CFAP99, LRPAP1, TADA2B, CFAP184,
DCUN1D4, CCNG2, LIN54, ARLN, BBS12, ENSG00000224786, INTU, ARFIP1, TIGD4, MSMO1, ACSL1, SUB1, TTC23L, TTC23L-AS1, CCNB1, AC010273.2, ENC1, HMGCR, AC008897.2, FAM151B, FAM151B-DT, TRIM36, CDKL3, UBE2B, ENSG00000273345,
SIL1, SPATA24, CYSTM1, ANKHD1, ANKHD1-DT, ANKHD1-EIF4EBP3, VTRNA1-2, G3BP1, ATOX1, LOC100652758, PANK3, CREBRF, TMEM170B, LNC-LBCS, ZNF184, AL021918.5, CLIC1, NEU1, TAPBP, CUTA, ZNF76, MTCH1, GLO1, POLR1C, LRRC73,
YIPF3, LINC03040, CENPQ, MMUT, EFHC1, IBTK, LYRM2, SESN1, CD164, AL359711.2, SMPD2, PPIL6, SLC60A2, SLC60A2-DT, TUBE1, FAM229B, DSE, TSPYL4, TBC1D32, AHI1, AHI1-DT, MTFR2, SF3B5, UTRN, ADGB,
ADGB-DT, RSPH3, TAGAP-AS1, LOC107986760, GNA12, AP5Z1, EIF2AK1, PHF14, ARL4A, CYCS, SNX10-AS1, SKAP2, ENSG00000235669, AVL9, LSM5, ANLN, POLD2, NPC1L1, OGDH, PPIA, IGFBP1, ENSG00000289108, TMEM248, RHBDD2, TMEM120A,
PHTF2, TMEM60, DBF4, SLC25A40, CFAP69, ENSG00000289836, CYP51A1, CYP51A1-AS1, SLC25A13, TECPR1, LAMTOR4, ENSG00000288976, AP1S1, ENSG00000228393, ENSG00000239569, NAMPT, NAMPT-AS1, SND1, ENSG00000240790, TMEM209, SSMEM1, CEP41, ZNF862, REPIN1, ZNF775,
GALNT11, Metazoa_SRP, TDRP, CLN8, KBTBD11-OT1, AGPAT5, ENSG00000249898, FDFT1, AC069185.1, LONRF1, PCM1, POLR3D, MIR320A, DPYSL2, GTF2E2, PLPBP, SDCBP, GGH, CFAP418, CFAP418-AS1, YWHAZ, NTAQ1, ATAD2, SQLE, SQLE-DT,
DNAAF11, AC083843.2, ENSG00000289405, CHRAC1, SLC45A4, THEM6, LNCOC1, AC108002.1, PUF60, ENSG00000287222, CYC1, SHARPIN, MAF1, ARHGAP39, ZNF517, KDM4C, DNAJA1, APTX, NUDT2, KIF24, DNAJB5, DNAJB5-DT, STOML2, GNE, POLR1E,
MIRLET7A1HG, HABP4, FKBP15, SLC31A1, ATP6V1G1, MEGF9, STXBP1, TOR2A, SLC25A25, CACFD1, MRPS2, PIERCE1, TMEM250, GEMIN8, MID1IP1, AF241728.2, USP9X, EBP, ENSG00000286268, YIPF6, ENSG00000289038, PLS3, PGRMC1, MEMO1P4
